Organism: Drosophila melanogaster
Source: GTRD 18.06
Method: at least one ChIP-seq meta-cluster of the factor in the promoter, -1000 to +100 bp from the transcription start site

Bound genes (284):
Dys, Tsp5D, CG2059, Rsbp15, MYPT-75D, CG10931, CG13692, snoRNA:Or-aca2, CG34231, CG9498, CG12236, dhd, CG5805, papi, CG31431, org-1, bys, CG45065, HUWE1, Ac78C, CG4927, Ptp36E, lncRNA:CR44712, SkpA, Inx7,
CG10602, fliI, lncRNA:CR43126, p38a, htk, Nepl20, Dhpr, CG30411, ben, CG17075, ds, CG14968, Hexo2, fkh, CG33095, CG32115, Dus2, Reck, sub, yin, RnrS, PolD2, tty, CG3588, CG9849,
Lip4, Hrb87F, Ank2, amon, Pngl, t-cup, Mcad, CAP, U2af50, ND-ASHI, out, unc-5, subdued, CG8079, CG9577, Poxm, CG42724, Acsf2, Argk1, CG9992, TrxT, CG5946, Tango2, CG31381, dlg1,
CG34417, CG14853, CG43901, asRNA:CR46005, CG9981, CNBP, Hers, tun, CG32100, pigs, Toll-7, PNPase, CG11357, eIF2Bbeta, sowah, CG5541, nord, AsnS, tth, aos, Kal1, Vha68-2, mir-9378, lncRNA:CR44619, CG18549,
Tmep, CG13101, Ptp10D, CG10660, ITP, Tsp42El, Sptr, CG16956, Karl, CG4949, Chchd2, UQCR-Q, Dad1, Setd3, GILT2, Nepl19, CG2816, CG42353, Nrx-1, Gprk2, FBgn0259700, RpS15, CG7879, CG13501, Dpit47,
bbg, CG1607, Mapmodulin, lncRNA:CR31840, CG18128, RpS14b, RpL10Ab, RpS28b, pdgy, RpL7A, RNASEK, app, TfIIA-S, CG18622, CG3744, CG45064, CG32243, CG13038, RpL18A, CG10286, nej, RpL17, DIP1, Neb-cGP, DAAM,
lncRNA:CR34335, CG1677, Ulp1, lncRNA:CR44867, Phf7, Tob, Cyt-c1L, asRNA:CR45682, dpr20, CG11089, lncRNA:CR45668, jp, CG1602, B52, MESR4, CG13384, vri, CG5004, CG33096, l(1)G0320, cpo, Hsp83, Gs2, Moe, Tsp29Fb,
CG6470, tRNA:Gln-TTG-2-1, asRNA:CR44512, CG32767, CG43347, FBgn0028336, p53, mRpL41, bbx, lncRNA:CR42794, Ubr3, CBP, CG7330, Gapdh2, fs(1)N, snoRNA:Psi28S-1232, Vav, CG11597, RhoU, CG31174, lncRNA:CR44651, THADA, Sarm, armi, CG3009,
CG18480, Neurochondrin, CG17982, Src64B, ph-d, CG2961, CG14965, Bx, CG4586, CG1812, CG3638, Act5C, RluA-1, Hmt4-20, lncRNA:CR44895, OtopLa, CG4829, Mad, sff, sw, CG6178, PIG-Q, Reph, CG13933, Msr-110,
Naxe, Aven, snoRNA:Psi18S-920, CG8249, CR33222, Or9a, chb, Fbxl4, wtrw, Cyp1, rdgC, goe, Ets96B, rictor, lncRNA:CR32660, CG2930, eIF5B, swa, wcy, sls, CG43850, RpS6, sp3, lncRNA:CR43399, bol,
lncRNA:CR43287, Sema2a, Svil, lncRNA:CR42657, Rdh1, Mal-A5, CG42784, PIG-G, CG5254, RhoGAP19D, CG13058, CG5910, Tsp42Eg, Ca-alpha1T, Syx4, Hsp27, CG12643, Ugalt, Fim, Ndf, RpS5a, AANATL7, CG11885, prage, RabGGTa,
Sqor, Ptpmeg2, Dh31-R, HisRS, CG2540, Tak1, CG4860, Duox, CG33080

Factor: CG12659 (uncharacterized protein)
